intracellularly calcium-gated chloride channel activity
Drosophila melanogaster, Gene Ontology annotations

Enables the transmembrane transfer of chloride by a channel that opens in response to stimulus by a calcium ion or ions. Transport by a channel involves catalysis of facilitated diffusion of a solute (by an energy-independent process) involving passage through a transmembrane aqueous pore or channel, without evidence for a carrier-mediated mechanism.

Identifier: GO:0005229
Synonyms: intracellular calcium activated chloride channel activity
Parent terms: is a chloride channel activity; is a ligand-gated monoatomic anion channel activity; is a intracellularly calcium-gated channel activity
Aspect: molecular function
Evidence codes: IBA biological aspect of ancestor; IDA direct assay; IMP mutant phenotype; ISS sequence or structural similarity; TAS traceable author statement

Genes annotated directly (7):
- CG3638 (uncharacterized protein): enables, IBA
- subdued (subdued): enables, IDA PMID:24192034; IDA PMID:25505177; TAS PMID:36688373
- CG10353 (uncharacterized protein): enables, ISS
- CG6938 (uncharacterized protein): enables, ISS
- Best1 (Bestrophin 1): enables, IMP PMID:17968025
- wwk (white walker): enables, TAS PMID:36688373; ISS
- tty (tweety): enables, IBA

Shown not to apply (1):
- subdued : enables, IDA PMID:30700552
